Organism: Homo sapiens
Source: Harmonizome dataset DISEASES Text-mining Gene-Disease Association Evidence Scores
Set type: disease
Association: gene-disease associations from automated text-mining of biomedical literature
Measurement: association by text-mining

Genes (26):
- ISYNA1 (inositol-3-phosphate synthase 1)
- AGO1 (argonaute RISC component 1)
- CYP20A1 (cytochrome P450 family 20 subfamily A member 1)
- S100A10 (S100 calcium binding protein A10)
- AGPS (alkylglycerone phosphate synthase)
- FBP1 (fructose-bisphosphatase 1)
- GUSB (glucuronidase beta)
- PPIA (peptidylprolyl isomerase A)
- SKP1 (S-phase kinase associated protein 1)
- TAGLN (transgelin)
- SFTPD (surfactant protein D)
- AGO2 (argonaute RISC catalytic component 2)
- ANXA2 (annexin A2)
- S100A8 (S100 calcium binding protein A8)
- S100A9 (S100 calcium binding protein A9)
- LCN2 (lipocalin 2)
- CD4 (CD4 molecule)
- ALOX5 (arachidonate 5-lipoxygenase)
- HMGB1 (high mobility group box 1)
- AGER (advanced glycosylation end-product specific receptor)
- ASRGL1 (asparaginase and isoaspartyl peptidase 1)
- CALM3 (calmodulin 3)
- CALM2 (calmodulin 2)
- CALM1 (calmodulin 1)
- B3GAT1 (beta-1,3-glucuronyltransferase 1)
- AVP (arginine vasopressin)

Set: fungal meningitis
